GOBP_LOW_DENSITY_LIPOPROTEIN_PARTICLE_CLEARANCE
Mus musculus, MSigDB 2026.2.Mm, GO biological process

low-density lipoprotein particle clearance

Exact source: GO:0034383

Members (29):
- A1cf (APOBEC1 complementation factor)
- Abcc8 (ATP-binding cassette, sub-family C member 8)
- Adipoq (adiponectin, C1Q and collagen domain containing)
- Anxa2 (annexin A2)
- Apob (apolipoprotein B)
- Apobec1 (apolipoprotein B mRNA editing enzyme, catalytic polypeptide 1)
- Apoc3 (apolipoprotein C-III)
- Cd36 (CD36 molecule)
- Cnpy2 (canopy FGF signaling regulator 2)
- Commd1 (COMM domain containing 1)
- Crp (C-reactive protein, pentraxin-related)
- Csk (c-src tyrosine kinase)
- Dgat2 (diacylglycerol O-acyltransferase 2)
- Ehd1 (EH-domain containing 1)
- Hnrnpk (heterogeneous nuclear ribonucleoprotein K)
- Il19 (interleukin 19)
- Itgav (integrin alpha V)
- Itgb3 (integrin beta 3)
- Khsrp (KH-type splicing regulatory protein)
- Ldlr (low density lipoprotein receptor)
- Ldlrap1 (low density lipoprotein receptor adaptor protein 1)
- Lipc (lipase C, hepatic type)
- Mylip (myosin regulatory light chain interacting protein)
- Nr1h4 (nuclear receptor subfamily 1, group H, member 4)
- Pcsk9 (proprotein convertase subtilisin/kexin type 9)
- Rbm47 (RNA binding motif protein 47)
- Scarb1 (scavenger receptor class B, member 1)
- Trem2 (triggering receptor expressed on myeloid cells 2)
- Washc1 (WASH complex subunit 1)
